Organism: Homo sapiens
Source: Harmonizome dataset GO Biological Process Annotations 2015
Set type: biological process

Genes (25):
CCNE1, CCNE2, CDC34, CDC45, CDC7, GMNC, LRWD1, MCM2, MCM3, MCM4, MCM5, MCM6, MCM7, ORC1, ORC2, ORC4, ORC5, POLA1, POLA2, POLE, POLE2, PRIM1, PRIM2, PURA, RPA4

Gene set: dna replication initiation
The process in which DNA-dependent DNA replication is started; this involves the separation of a stretch of the DNA double helix, the recruitment of DNA polymerases and the initiation of polymerase action. (Gene Ontology, GO_0006270)
Link: http://amigo.geneontology.org/amigo/term/GO:0006270
